# PMC7294944-ijbsv16p2205s2.xlsx-Pairs Down In T Cells-Ligand

Organism: Homo sapiens
Source: Enrichr library Rummagene signatures
Set type: gene sets mined from supplementary tables of open-access papers
Resource: https://rummagene.com/

Labelled down (36):
- PSAP (prosaposin)
- SEMA6A (semaphorin 6A)
- HBEGF (heparin binding EGF like growth factor)
- CCN1 (cellular communication network factor 1)
- CD40LG (CD40 ligand)
- TGM2 (transglutaminase 2)
- CXCL3 (C-X-C motif chemokine ligand 3)
- SERPING1 (serpin family G member 1)
- A2M (alpha-2-macroglobulin)
- ICAM1 (intercellular adhesion molecule 1)
- SELPLG (selectin P ligand)
- CALM1 (calmodulin 1)
- C1QA (complement C1q A chain)
- ICAM2 (intercellular adhesion molecule 2)
- LPL (lipoprotein lipase)
- CXCL6 (C-X-C motif chemokine ligand 6)
- ADAM10 (ADAM metallopeptidase domain 10)
- C3 (complement C3)
- FN1 (fibronectin 1)
- COL6A2 (collagen type VI alpha 2 chain)
- CXCL1 (C-X-C motif chemokine ligand 1)
- F13A1 (coagulation factor XIII A chain)
- CCN2 (cellular communication network factor 2)
- THBS1 (thrombospondin 1)
- C1QB (complement C1q B chain)
- VIM (vimentin)
- IL10 (interleukin 10)
- CX3CL1 (C-X3-C motif chemokine ligand 1)
- CXCL2 (C-X-C motif chemokine ligand 2)
- CD14 (CD14 molecule)
- EDN1 (endothelin 1)
- ALOX5AP (arachidonate 5-lipoxygenase activating protein)
- CXCL5 (C-X-C motif chemokine ligand 5)
- SERPINE1 (serpin family E member 1)
- TGFB1 (transforming growth factor beta 1)
- LRPAP1 (LDL receptor related protein associated protein 1)

Study: PMC7294944
